Gene set: Respiratory system_CT1_tuft cell
Species: Homo sapiens
Database: Harmonizome dataset HuBMAP ASCT+B Annotations
Link: http://purl.obolibrary.org/obo/CL_4033007
Set type: cell type
Association: gene-cell type associations from curated genetic association studies
Measurement: association by various assays and literature curation

Genes (9):
EPCAM, TSPAN1, TRPM5, DCLK1, FXYD3, CDH1, ELF3, POU2F3, ASCL2
